Disease: Adams-Oliver syndrome 6
Species: Homo sapiens
Database: GenCC gene-disease validity submissions
Identifier: MONDO:0014703

Genes (1):
- DLL4 (delta like canonical Notch ligand 4): strong (autosomal dominant, Labcorp Genetics (formerly Invitae)) PMID:15520367 PMID:26299364; definitive (autosomal dominant, G2P) PMID:26299364; strong (autosomal dominant, PanelApp Australia) PMID:26299364 PMID:29924900
